marfan syndrome
Homo sapiens, Harmonizome dataset DISEASES Text-mining Gene-Disease Association Evidence Scores

OMIM mapping confirmed by DO. [SN]. (Human Disease Ontology, DOID_14323)

Set type: disease
Association: gene-disease associations from automated text-mining of biomedical literature
Measurement: association by text-mining

Genes (51):
FBN1, FBN2, GRHL1, MFAP5, KLF15, SLC7A11, DLX1, ACP2, TGFBR2, LTBP1, GALT, HYAL1, METTL13, AAAS, TGFB1, COL1A2, SPAM1, ACTA2, TGFBR1, ACE, CDK11A, MYL2, TREX1, GALNS, SNRPN,
LOX, WIPF2, COL3A1, FXYD5, MYBPC3, KCNH2, SMAD2, FLCN, NF2, RDX, THRB, LAX1, MMP2, ARSH, BGN, HTRA1, TPH1, SMAD7, PKD1P6, DCN, LCT, TNC, TIMP1, PPT1, KCNQ1,
NPPA
